Set: GOBP_NEGATIVE_REGULATION_OF_ENDOTHELIAL_CELL_APOPTOTIC_PROCESS
Species: Homo sapiens
Database: MSigDB 2026.2.Hs, GO biological process
Description: negative regulation of endothelial cell apoptotic process
Exact source: GO:2000352

Members (32):
- ANGPT1 (angiopoietin 1)
- CDH5 (cadherin 5)
- FGA (fibrinogen alpha chain)
- FGB (fibrinogen beta chain)
- FGG (fibrinogen gamma chain)
- GAS6 (growth arrest specific 6)
- GATA2 (GATA binding protein 2)
- GATA3 (GATA binding protein 3)
- ICAM1 (intercellular adhesion molecule 1)
- IL13 (interleukin 13)
- IL4 (interleukin 4)
- ITGB3 (integrin subunit beta 3)
- KDR (kinase insert domain receptor)
- KRIT1 (KRIT1 ankyrin repeat containing)
- MAPK7 (mitogen-activated protein kinase 7)
- MIR126 (microRNA 126)
- MIR30B (microRNA 30b)
- MIR30E (microRNA 30e)
- MIR495 (microRNA 495)
- MIR590 (microRNA 590)
- NFE2L2 (NFE2 like bZIP transcription factor 2)
- PAK4 (p21 (RAC1) activated kinase 4)
- PDPK1 (3-phosphoinositide dependent protein kinase 1)
- RAMP2 (receptor activity modifying protein 2)
- SCG2 (secretogranin II)
- SEMA5A (semaphorin 5A)
- SERPINE1 (serpin family E member 1)
- TEK (TEK receptor tyrosine kinase)
- TERT (telomerase reverse transcriptase)
- TMEM215 (transmembrane protein 215)
- TNFAIP3 (TNF alpha induced protein 3)
- TNIP2 (TNFAIP3 interacting protein 2)
